Organism: Homo sapiens
Source: Harmonizome dataset CCLE Cell Line Gene Expression Profiles
Set type: cell line
Association: gene-cell line associations by differential expression of gene across cell lines
Measurement: gene expression by microarray

High expression (255):
TFF2, CNGA1, LOC100130502, CCN6, PCDH7, LIPH, TSNARE1, NPC2, PSCA, HOXA-AS2, ZBED6, IL33R, TJP2, LINC02875, SCP2, PPARG, METTL25, POLB, ANGPTL2, OAS1, CP, CIMIP2B, OCEL1, SLC29A3, CYP2S1,
CST4, ZFYVE9, TECTB, IRAK2, AGPAT2, TAS2R16, KRT84, LOC100507384, PDGFRL, H3-4, LOC285593, IDUA, NCK1, ALDH3A2, FABP4, SKAP2, BTBD16, CEACAM6, CDC14C, KCNMB4, GCM2, LINC00320, PODXL, LINC01465, B3GALT5-AS1,
PRKAA1, GKN1, LGMN, CST1, ADH1C, HOXA-AS3, ARHGEF28, SLITRK6, TMBIM4, LOC339685, ARHGEF15, CST2, LOC100505635, GBP2, BMP15, SLC16A5, SLC26A9, DNAJB8-AS1, DNAH5, PRR15, EPHA7, FBXO34, LOC153684, FLJ32255, MUC5AC,
FBXO38, ERMP1, NET1, ETV3, CDON, DKK4, MAS1L, OASL, LOC285889, MUC1, ANKRD50, PAX7, ESAM, CARD6, PYROXD2, PCDHGC4, NEK11, TSPAN6, TMBIM6, LOC729506, GNE, CHKA, SLC7A13, VSIG2, SLC45A3,
TMEM198B, WFDC8, UNC93B1, CDKN2B, ELF3, GCC2, SLC35G3, CHMP2B, STPG4, FAM169BP, LOC339298, SGPL1, DUSP9, NR2F6, ATP8B3, ART1, OTX1, OR3A3, XIRP2, ATP8B5P, TNFRSF21, ACVR2A, SPAM1, YWHAH-AS1, ACOX1,
RPS6KB1, RBM43, FBXO4, RERG, DCD, GOLGA7, SLC25A26, THRB, PIK3IP1, SLK, TTLL10, KBTBD12, CCK, CADM2, VSIR, LOC284395, DAZAP2, NFAT5, PPIL6, NIPBL, MPL, CDKN2A-AS1, IL18R1, GKN2, DEPP1,
RMDN2, PRKCG, SIX4, TACR2, TMEM53, SAMD12, IFNE, SESTD1, TMEM163, LINC00615, KRT76, NHERF1, UPP2, ODF2L, H2BC1, PHOSPHO2, FBXL17, NUDT4, TM2D2, OR11A1, LOC100130428, PPIG, LMO7, CEACAM8, C1RL,
TRIOBP, LOC440434, HMGCS1, OR5I1, CABLES1, NOXRED1, POU4F3, TRAV40, PTGER4, NAT1, MXD4, LOC100507560, TCF7L2, OR6B1, LOC100652770, THSD7A, PLCL2, TMEM181, CT83, ANXA10, PAPSS1, SLC1A3, TAS2R3, TCIRG1, PLBD1,
DAP, S100P, HLA-F-AS1, MECOM, PRSS58, OXR1, FNDC9, MBD3L1, KTN1, ADAM9, PDLIM5, LOC100507391, CNTD1, LOC100130815, HSF5, CLTA, TRAV27, DKFZP434A062, ZNF846, PLAAT3, SPATA6L, OR6A2, STH, CHADL, ZNF226,
LOC100507534, RASSF9, NPB, KLHL35, OR10A4, ABCA6, EDAR, BPIFA1, CHAT, CEACAM7, PKN2, BTBD8, DNAH2, TMEM245, LPCAT3, PPM1N, SLC10A2, H1-6, ADGRF1, HAL, SLC15A1, TNP2, SPIC, PLCD3, RIPK3,
RICTOR, DPY19L4, EXOC3, RHBDL2, MMP28

Low expression (176):
NFATC2, BCS1L, TENT4B, SETD4, RACGAP1P1, FTO, TIMM44, HAX1, B3GNT8, POLG, KCTD17, CLEC16A, MAP6D1, EIF2B1, PLAAT5, MORC3, CCDC136, TJAP1, ATP1A3, ATP5PO, SMIM13, GTF3C1, CHAF1B, CNEP1R1, PSPH,
CCHCR1, CKAP5, POLR3B, GARS1, MGA, SAMD1, CEP152, ACOT7, BRD7, CD81, SCPEP1, HEATR3, DOHH, TCHP, PARP16, PIGP, INO80E, HCFC2, SF3B3, DONSON, SPACA7, CYLD, ZNF680, TNPO2, PTTG2,
UBR7, PRR18, XPO5, ZBTB9, IL12A, PRKAB2, TASL, EXO5, SUGP2, ZNF174, ZHX3, SCOC, ZNF391, DLG4, HIRIP3, SGTA, ESPL1, RIOK1, IGLL3P, TUBA1A, FAM216A, FABP2, RPGRIP1L, EOLA2, KCNJ10,
CNPPD1, CARM1, ODF2, ZNF493, ATG4A, RFPL3S, ZC3H18, ZNF585A, FAM13C, NPRL3, FRS3, ZNF430, USP7, JMJD6, RRP8, IDH3A, PSMG1, SKIC2, KAT2B, MDC1, C9orf40, PPP3R1, DGKZ, CMC2, RTEL1-TNFRSF6B,
SLC1A4, LINC00294, FARSB, TAF5, LOC100128361, SLC7A5, ZNF100, APOA4, ARHGAP17, TRIM54, DIS3L, IGHV3-73, HAPSTR1, KCNJ2-AS1, BYSL, TM4SF5, DNAJA3, XPO6, AARS1, SLC7A1, EDC4, PPP2R5B, MPHOSPH6, PRR14, VPS26C,
NUCLEOLIN, NLRP4, CD99P1, KDM1B, FH, LOC100507165, KCTD13, UNKL, OR5V1, AP4E1, TTC13, MKRN7P, ASB2, ZSWIM2, HSD17B10, ASNS, TMEM109, SLC35D1, SRSF9, ATP6V0A2, TRAFD1, ZFAND2B, TMEM186, GRPEL2, ANKRD54,
NAP1L4, FRG2C, TBC1D24, PHF21A, CHD5, THAP4, PTPRS, GPT2, ILKAP, MYO5A, ENO3, CHORDC1, RITA1, TINCR, APOO, PCYOX1L, TBCD, NFATC3, FLYWCH2, UBE2F, XPOT, ITPKA, BNIP3, PHAF1, PDILT,
ATP6V0E2

Gene list: KCIMOH1
cell line derived from pancreas (Cancer Cell Line Encyclopedia)
